mmu-miR-615-3p
Mus musculus, Enrichr library TargetScan microRNA 2017

Set type: predicted targets of a microRNA
Resource: http://www.targetscan.org/

Genes (487):
Sp6, Hook3, Jdp2, Ivns1abp, Stk35, Usp20, Agfg2, Ucn2, Ptch1, Adamts17, Srrm3, Kif1b, Ykt6, Slc38a7, Trim9, Dlg3, Rimkla, Mfn2, Slc35f5, C1qtnf1, Ipcef1, DEFB106B, Dag1, Triap1, Lrrk1,
Pgm5, Rhobtb2, Bdnf, Rbpms2, Runx2, CXORF38, KLLN, Lingo1, Snx13, Brpf3, Cracr2b, Bend3, Nherf2, Cdk19, Nmnat2, En2, Efna5, Entpd3, Echdc1, Dot1l, Pick1, Gcc1, Lratd1, Podnl1, Crtc1,
Enoph1, Slc27a3, Zbtb24, Osbpl3, Mef2a, Shank3, Osbpl1a, Slc25a47, Hes2, Celsr1, Map2, Tshz2, Zfp365, Dpysl3, Pml, Wscd1, Tenm4, Zer1, Clec16a, Mgat4a, Sap30l, Fam186b, Gpat4, Maml1, Atxn7l1,
Cdr2l, Kctd3, Tle5, Fbxo10, Fam91a1, Ptges3, Skap2, Prkcb, Hps6, Srprb, Xrra1, Pim3, Epb41l4b, Foxd2, Mrps26, Babam2, Zfp664, Ldlr, Wdr20, Usf3, Jcad, Grm4, Mak16, Cyb561d1, Itpripl2,
Ncam1, Pkia, Hnf1a, Sncb, Hnrnpa3, Map7d1, Hmgcs1, Pou2f1, Prdm16, Amer3, Aicda, Fhip2a, Nrp1, Entpd7, Atg2b, Actg1, Iqch, Pacsin1, Nat8l, Map2k3, Casr, Gnl3l, Rbm3, Dkk3, Crim1,
Tmem64, Pde6h, Ifngr2, Degs1, Lnx2, Ei24, Rnf183, Stau2, Syt11, Abcg4, Akt1s1, Dis3l2, Lbp, Hoxc11, Trp53i11, Wdcp, C14ORF93, Frmd4a, HLA-DOA, Arnt2, Ip6k1, Stum, Cfap100, Irx1, Ank1,
Wiz, Mfap3l, Fap, Casp9, Ccnj, Igdcc3, Megf9, Slc20a2, Grin2d, Fam20a, Tom1l2, Ttc9b, Scamp1, Cldn22, B4galt1, Rtl6, Phactr2, Trmt6, Rarres1, Mapt, Ccdc117, Ywhag, Utrn, Adcy9, Ddit3,
Zkscan5, Rbbp8nl, Ash1l, Zfp28, Ptgis, Sgk2, Tmem151b, Drd2, Mpped1, DEFB106A, Glis2, Zscan26, Trerf1, Eif4h, Mtus1, Tcp11, Pcid2, Tie1, Pdpk1, Dhx33, Elmod1, Grip1, Cdc42se1, Hs3st2, Prrt1,
Bmp8b, Eif4e3, Batf3, Gata4, Zxdc, Ldlrap1, Frat2, Iqce, Arl3, Mmp24, Psmd13, Ube3d, Ipo13, Gata2, Nr0b2, Bahd1, Mlec, BCL2L2-PABPN1, Nfxl1, Gk5, Eno2, Timp2, Cyb561d2, Mmab, Epha4,
Fndc3b, Myo1e, Mfsd2a, Bhlhe22, Rnf187, Rhof, Mapk12, Srsf9, Bnip1, Sh3pxd2a, Nipal3, Zdhhc21, Stc2, Stra6, Cfap97, Celf2, Kdr, Insyn2a, Per2, Atg13, Bach1, Epcam, Rnf220, Bbs1, Gfpt1,
Aqp4, Noazfp, Med20, Lrrc73, Cd40, Triobp, Grb2, Katnip, Acp2, St3gal2, Dhcr7, Aifm2, Col6a6, Ctdsp1, Gnat1, Klf13, Txnrd3, Rara, Hoxb4, Chrna4, Prmt1, Acot8, Padi2, Usp44, Ppp1r12b,
Ets1, Tmem141, Crem, Gfer, Tor2a, Arhgef9, Myo5c, Gpr156, Gpr160, C5ar2, Metrn, Dnmbp, Sbk1, Ermap, Yif1b, Phlpp2, Slc25a10, Faxc, St8sia1, Itgb8, Rptor, Cdkn2b, Eed, Rasgef1a, Ube4b,
Vcan, Tex261, Atp2a2, Slc4a8, Pou3f1, Tbc1d5, Sh3rf3, Pik3cd, Igf2bp1, Aldh7a1, Gatad2a, Pde4d, Rassf3, Gtf2a1l, Celf3, Zfp592, Dpy19l3, Crkl, Zfp318, Atp1a1, Chst15, Zbtb40, Arhgef12, Atxn1, Vstm4,
Cables1, Mpz, Loxl2, Lin7c, Ap1g1, Lcor, Map3k13, Mib1, Dbndd1, Emx2, Sox5, Ksr1, Fmod, Sptb, Tjp2, Gcnt1, Chd3, Ntrk2, Invs, Itga2, Tada2b, Wnt10b, Dhcr24, Tmem201, Bmp8a,
C8ORF82, Hrh3, Dio3, Sf3a1, Prkab1, Arid2, Tsc1, Grin2a, Mmrn2, Vdac1, Ramp3, Ppp6r3, Gnai3, Lpp, Ppard, Epas1, Neurl1b, Phf6, Sec24d, Git2, Ube2i, Pfkfb4, Map9, Sec22c, Eif4ebp2,
Gas1, Gucd1, Elof1, Reep2, Nfasc, Hip1, Adcy10, Kcnk10, Kctd20, St6galnac3, Ank2, Shf, Hs3st1, Trim8, Fbxo45, Pde5a, Sv2b, Rhoq, Rab3il1, Znrf1, Szrd1, Ccna2, Lca5, Rab13, Thap12,
Ptar1, Il6ra, Hcar1, Dok2, Sgsm1, Fzd5, Atp2b4, Snx11, Zbtb44, Rab22a, Cdk1, Zc3h7a, Mfap2, Brms1, Ldlrad4, Zbed4, Shpk, Serinc1, Aagab, Mthfr, Tns1, Foxe1, Tpd52, Etv5, Msl2,
Vipas39, Rbm5, Sftpc, Cntn2, Vax1, Atpaf1, Gnai2, Mgat4b, Ell3, Tmem44, Rcc1, B3galt1, Rnf8, Dgkg, C9ORF47, Gabrd, Usp9x, Chst3, Syn2, Dok6, Zfp609, Cbln2, Il4ra, Lgsn, Stk38l,
Cerk, Fign, Mgll, Zfp787, Fmnl1, Ube2r2, Prdx5, Ptdss1, Psmd11, Exoc1, Rbm15b, Grwd1, Celf5, Gtpbp2, Atf6b, Gnb1l, Epb41l1, Pde11a, STON1-GTF2A1L, Tbx15, Lclat1, Pcdhb16, Fis1, Arid5b, Akt2,
Herpud1, Nfkbie, Ubr7, Pabpn1, Tlk2, Ahr, Lamb1, Lrrc32, Smc1a, Igf2, Ddx23, Tek
